Organism: Homo sapiens
Source: Enrichr library PFOCR Pathways 2023
Set type: genes read from a pathway figure of a published paper
Resource: https://pfocr.wikipathways.org/

Genes (17):
COMP DKC1 DRG1 EMG1 IMP3 IMP4 LSG1 NHP2 NMD3 NOP58 POLI PWP2 RAN SNU13 UTP18 UTP4 UTP6

Gene set: PMC4177363 F5
Study: PMC4177363
